# spinal cord association neuron differentiation

Organism: Rattus norvegicus
Source: Gene Ontology annotations
Aspect: biological process
Evidence codes: IEA electronic annotation; IEP expression pattern; ISO sequence orthology; ISS sequence or structural similarity

The process in which neuroepithelial cells in the neural tube acquire specialized structural and/or functional features of association neurons. Association neurons are cells located in the dorsal portion of the spinal cord that integrate sensory input. Differentiation includes the processes involved in commitment of a cell to a specific fate.

Genes annotated directly (3):
- Lhx1 (LIM homeobox 1): involved in, ISS; IEA; ISO
- Lhx5 (LIM homeobox 5): involved in, IEA; ISO
- Mdga1 (MAM domain containing glycosylphosphatidylinositol anchor 1): involved in, IEP PMID:15019943

Genes annotated directly: acts upstream of or within, ISO (7):
- Wnt1 (Wnt family member 1)
- Lmo4 (LIM domain only 4)
- Tal1 (TAL bHLH transcription factor 1, erythroid differentiation factor)
- Lhx3 (LIM homeobox 3)
- Gdf7 (growth differentiation factor 7)
- Ascl1 (achaete-scute family bHLH transcription factor 1)
- Wnt3a (Wnt family member 3A)

Genes annotated directly: acts upstream of or within, ISO | involved in, IEA (4):
- Gsx1 (GS homeobox 1)
- Gsx2 (GS homeobox 2)
- Pax3 (paired box 3)
- Pax7 (paired box 7)

Identifier: GO:0021527
Synonyms: spinal cord dorsal interneuron differentiation
Parent terms: is a cell differentiation in spinal cord; is a central nervous system neuron differentiation; part of dorsal spinal cord development
